Organism: Homo sapiens
Source: Gene Ontology annotations
Aspect: molecular function
Evidence codes: IDA direct assay; IMP mutant phenotype

Genes annotated directly (3):
- BACH1 (BTB domain and CNC homolog 1): enables, IMP (has input HMOX1) PMID:21555518
- RORC (RAR related orphan receptor C): enables, IDA PMID:19965867
- RORA (RAR related orphan receptor A): enables, IDA PMID:19965867

Further genes annotated to more specific terms (57):
- ABHD2 (abhydrolase domain containing 2, acylglycerol lipase)
- AHR (aryl hydrocarbon receptor)
- AHRR (aryl hydrocarbon receptor repressor)
- AR (androgen receptor)
- ARNT (aryl hydrocarbon receptor nuclear translocator)
- ESR1 (estrogen receptor 1)
- ESR2 (estrogen receptor 2)
- ESRRA (estrogen related receptor alpha)
- ESRRB (estrogen related receptor beta)
- ESRRG (estrogen related receptor gamma)
- GPER1 (G protein-coupled estrogen receptor 1)
- HNF4A (hepatocyte nuclear factor 4 alpha)
- HNF4G (hepatocyte nuclear factor 4 gamma)
- NKX3-1 (NK3 homeobox 1)
- NR1D1 (nuclear receptor subfamily 1 group D member 1)
- NR1D2 (nuclear receptor subfamily 1 group D member 2)
- NR1H2 (nuclear receptor subfamily 1 group H member 2)
- NR1H3 (nuclear receptor subfamily 1 group H member 3)
- NR1H4 (nuclear receptor subfamily 1 group H member 4)
- NR1I2 (nuclear receptor subfamily 1 group I member 2)
- NR1I3 (nuclear receptor subfamily 1 group I member 3)
- NR2C1 (nuclear receptor subfamily 2 group C member 1)
- NR2C2 (nuclear receptor subfamily 2 group C member 2)
- NR2E1 (nuclear receptor subfamily 2 group E member 1)
- NR2E3 (nuclear receptor subfamily 2 group E member 3)
- NR2F1 (nuclear receptor subfamily 2 group F member 1)
- NR2F2 (nuclear receptor subfamily 2 group F member 2)
- NR2F6 (nuclear receptor subfamily 2 group F member 6)
- NR3C1 (nuclear receptor subfamily 3 group C member 1)
- NR3C2 (nuclear receptor subfamily 3 group C member 2)
- NR4A1 (nuclear receptor subfamily 4 group A member 1)
- NR4A2 (nuclear receptor subfamily 4 group A member 2)
- NR4A3 (nuclear receptor subfamily 4 group A member 3)
- NR5A1 (nuclear receptor subfamily 5 group A member 1)
- NR5A2 (nuclear receptor subfamily 5 group A member 2)
- NR6A1 (nuclear receptor subfamily 6 group A member 1)
- OR51E2 (olfactory receptor family 51 subfamily E member 2)
- PAQR7 (progestin and adipoQ receptor family member 7)
- PAQR8 (progestin and adipoQ receptor family member 8)
- PDE3A (phosphodiesterase 3A)
- PGR (progesterone receptor)
- PGRMC2 (progesterone receptor membrane component 2)
- PPARA (peroxisome proliferator activated receptor alpha)
- PPARD (peroxisome proliferator activated receptor delta)
- PPARG (peroxisome proliferator activated receptor gamma)
- RARA (retinoic acid receptor alpha)
- RARB (retinoic acid receptor beta)
- RARG (retinoic acid receptor gamma)
- RORB (RAR related orphan receptor B)
- RXRA (retinoid X receptor alpha)
- RXRB (retinoid X receptor beta)
- RXRG (retinoid X receptor gamma)
- SREBF1
- STAT3 (signal transducer and activator of transcription 3)
- THRA (thyroid hormone receptor alpha)
- THRB (thyroid hormone receptor beta)
- VDR (vitamin D receptor)

GO term: ligand-modulated transcription factor activity
A DNA-binding transcription factor activity regulated by binding to a ligand and that modulates the transcription of specific genes and gene sets. Examples include the lac and trp repressors in E.coli and steroid hormone receptors.
Identifier: GO:0098531
Synonyms: direct ligand regulated sequence-specific DNA binding transcription factor activity; transcription factor activity, direct ligand regulated sequence-specific DNA binding
Parent terms: is a DNA-binding transcription factor activity
Child terms with annotated genes: nuclear receptor activity (59)
